Organism: Mus musculus
Source: miEAA, miRTarBase mature

microRNAs (1):
- mmu-miR-7b-5p

microRNA set: Atp1a3
